Disease: osteogenesis imperfecta type 12
Species: Drosophila melanogaster
Database: Alliance of Genome Resources disease annotations
Description: An osteogenesis imperfecta that has material basis in mutation in the SP7 gene on chromosome 12q13.
Identifier: DOID:0110348
Synonyms: OI12; OI, TYPE XII; Osteogenesis Imperfecta, Type XII
Parent terms: is a autosomal recessive disease; is a osteogenesis imperfecta
Evidence codes: IEA electronic annotation

Associated genes (1):
- Sp1 (Sp1): implicated via orthology, IEA based on SP7 (Hsa)
